Set: hsa-miR-4454
Species: Homo sapiens
Database: Enrichr library TargetScan microRNA 2017
Set type: predicted targets of a microRNA
Resource: http://www.targetscan.org/

Genes (578):
APBA3 PRRG4 ZNFX1 C9orf78 XPNPEP3 DBT PNPLA4 WIPF2 CACNB1 SMCR8 R3HDM1 LAIR1 ELAVL1 ZC3H6 ATCAY TFDP2 ADD1 FCGRT ATOH8 CYTH2 DPP9 MGAT3 CIAO1 OLAH UNC13A
JAG1 TIPE1 POLH LRG1 BCL2 KIAA1755 RSL1D1 ZNF275 FZD3 ARGFX GNA12 RBPMS DIS3L CARD8 MAPK8IP3 EIF3I CHTF8 DNAJC21 ZC3H18 PRSS22 EPCIP KLHL42 ANKRD45 RAB27A DTHD1
GNE C1QTNF2 ZNF276 SOX4 DNAJB6 AP1S3 C1orf159 CTH SGSM1 SHROOM1 ADRA2B IL17RD MTRFR KIAA0319L ISG20L2 PCYOX1 MSN KATNIP VTI1A PTCD1 ENAH TMEM121B CPT1A PRX RFPL3
ITPRIPL2 NUDT13 NKD1 ARHGAP1 OR51B2 PDCD4 KRIT1 DESI1 CFAP300 KBTBD12 FBXO27 CELF5 RBM3 PLEKHB2 AUH SBNO1 LINC02902 ZNF816-ZNF321P ILRUN CHRNB1 SCN2B BCL3 SULT4A1 ZNF385B ANKRD12
ARFIP2 CHLSN BLZF1 SAMD4A SH2D4B SCAF11 GATAD1 IL10 DNAAF6 METTL2A SLC25A44 DFFB APBA2 MBOAT2 OSBPL6 H2AJ PDLIM5 FOXO1 FAM131A TBC1D15 SLC35E2A PRAP1 MVB12B LRPAP1 RNF14
TMEM248 GNB5 ARHGAP29 LILRB3 PTPN2 AARD TSHZ2 TMEM236 LPP RHOT2 SMC1A RNF150 GPR75 PLEKHA2 TSC1 GUCY2C L1CAM BRIP1 SPTY2D1 LCLAT1 OPA3 MICAL2 HOOK3 MRPL57 ZNF114
ZBP1 ZNF561 SULT2A1 CRAMP1 F11R PLEKHG4B SERINC5 CEACAM5 TSR1 ZBTB44 POFUT3 UGT8 GRB2 CMKLR1 SSH1 MED29 CACYBP PITPNM3 NXPE3 MCF2L FMN1 PECAM1 OGDH YPEL1 GNAL
EIF4A2 SCLY CSMD1 BMP8A PIK3C2A ERCC4 TANGO2 NEK8 LETM2 ALPP AGMO ENPP6 MYLK4 C20orf203 PANK1 COG6 RUNDC1 ABHD2 BNC2 TRAM2 SEMA5A NXPH3 DENND5B STK25 MICAL3
CD93 GALM SYNPO2 ZNF667 SCN5A ZBTB8A TUBB1 RBMXL2 CLGN MOCS3 NSL1 SMYD4 SHROOM2 RUBCN HM13 GRM1 ABCD1 MCTS1 GK TLCD2 ALG1 SHC2 C11orf21 MSI2 CAMK1D
BFAR A2ML1 KLHL18 ZNF557 KLHL21 CHURC1 ST18 SLC35E2B AKIRIN1 UBIAD1 NIP7 NAA16 NOM1 ELMOD1 GK5 MGAT4A B3GNT6 RAB3B CXorf38 FKBP5 FAM217B IPO9 TP53INP2 XRCC5 CMTM4
ALKBH4 SS18L1 CD33 BLOC1S5 SEPTIN14 POLR3H DVL3 MR1 TMC5 PYGB PHACTR2 PTCH1 C16orf89 MATCAP2 METAP1D GATC POU6F1 RPP14 POLR2F EEF2K PATZ1 ZNF682 IFT22 PIPOX DSTYK
EPHB2 ABL2 EML1 MYO5A SMG1 BICRAL TMEM145 TMEM233 PDE12 LINC01588 WDR82 BMP7 TONSL SLC35E1 PNPT1 DYNLT5 TRPM7 KDM5A PSMB2 SOCS4 VPS53 NIPSNAP3A ZNF461 CCDC69 KCNK3
BAALC TRIP13 MOSPD1 NABP2 EIF4E3 ZMAT3 BAG5 C15orf40 GID4 SEL1L2 ATP5PB NUP58 CFLAR AK3 LIN28A MYRF NME6 SLC37A2 SLC28A2 USH1C FBXL20 PIGX ARHGAP26 BTN3A2 SCAMP1
FAM219A GATD1 HRH4 C16orf46 SNAP29 MYO3B CCDC142 SGPP2 ZNF556 CA12 C2orf68 RIMKLA IGF2BP2 TPCN1 ATP2C2 METTL21A CDHR3 ALDH3B1 IDS PAG1 SLC44A4 TRPV6 S100A7A ERAP2 ADORA2B
GLUD1 OGFOD1 USP20 CSF2RA GPR88 MTMR9 DHODH QRFPR CENPO RGS7 ZNF696 SAMD7 ICA1L NUGGC GINS4 TMEM192 RND2 KIAA0040 LMTK2 SRPK1 SGSM2 MCAM FBXL18 IDO1 ZNF587
YIPF5 SCIN BAG1 WDFY2 RNF125 BHMT2 PGPEP1 LIF ZKSCAN1 RBM47 KRT13 PEX13 TPM3 PPP6R3 TAPBP TRIM66 DFFA TMEM213 FGF17 LARP4 AICDA MINDY2 PMEPA1 NT5C2 CENPBD1P
C1orf21 IL18BP RANGAP1 KLHL5 ERC1 ROCK2 RAB3IL1 SASH1 HUS1 HS3ST4 MAT1A NEUROG2 EGR3 GDPD1 NAA38 IRF1 SLC35E3 UGGT1 ERLIN2 IL13RA1 MAGEB10 PRDM16 WDR72 CAVIN1 TOR4A
ATP5MF-PTCD1 KLHL24 NICN1 VSTM4 KMT2A METTL8 IFIT3 ORAI2 ZNF440 KCNJ5-AS1 RAB11FIP4 STRA6 ZNF454 ATM ZNF773 QRSL1 TTPAL RNF149 TIGAR ZDHHC20 GRIPAP1 MS4A7 ZNF701 XPR1 ZNF841
UBE2G2 ACSS3 MANEAL TYW1B ACTMAP SNAPC1 PAX3 GPR61 MECP2 PGK1 LRCH1 KCNE3 ABCB5 ECE1 TPPP SFMBT2 ATG14 SRSF10 XRN1 SREK1IP1 KIAA1549 GNL3L CD84 RBM8A EML6
KLF17 CPLX1 NLRC3 SPARC RSPO4 C5orf24 TMEM217 MLLT6 NKX2-3 DNAJC24 POLR2E NCBP1 STAT3 ENTPD4 CPM GCAT SLC13A5 MEN1 MIDN TRIM65 ZBTB24 TIMELESS FKBP14 SLC12A6 GPR155
HEATR5A VDR FUT6 MRTFB PITX1 HES2 ZHX3 TIMM10B APOL1 MIGA1 JAKMIP3 DHX33 ZNF528 ABCC1 HLA-DOA CDH23 LIMCH1 LRRC38 PLXDC1 CNKSR2 MOB3C CTC1 AFG2A ABLIM2 TUBGCP4
ZNF791 PPP1R16B HCAR1 TNFSF14 FGFR2 NEK6 SLC4A1 TRIM33 BOK GRP KCNH6 MECR KCNK10 VIPR2 IL1R1 SYNPO2L LINC00598 NTSR1 ZDHHC7 ARAP2 MEAK7 CHKA NFATC2 CENPN DLG5
CRCP ZNF491 PTGIS CAPZA2 P2RX7 PDE11A RRP7A PGAP6 ZNF805 CCBE1 CTPS2 CREBRF NKAIN2 DNAL1 LIMS1 IL10RB LRRC32 ILF3 AP3M1 CASP6 FAAP24 ZFTA AGO4 CREBZF MRPS10
OTUD6A RBMS3 NUDT21
